# Bloom syndrome

Organism: Rattus norvegicus
Source: Rat Genome Database disease ontology annotations
Evidence codes: ISO sequence orthology; ISS sequence or structural similarity

A syndrome characterized by sun sensitivity, short stature, predisposition to the development of cancer and genomic instability.

Genes annotated directly (4):
- Blm (BLM RecQ like helicase): ISO from OMIM; ISO from ClinVar PMID:10069810; ISO PMID:10779560; 3 more
- Lig1 (DNA ligase 1): ISO from ClinVar PMID:17576681
- Nsmce2 (NSE2 SUMO ligase component of SMC5/6 complex): ISS from MouseDO
- Ung (uracil-DNA glycosylase): ISO from CTD PMID:2106500

Identifier: DOID:2717
Synonyms: BLM; BLM-RELATED CONDITION; Bloom's syndrome; Bloom-Torre-Machacek syndrome; BLS; BS
Parent terms: is a autosomal recessive disease; is a DNA Repair-Deficiency Disorders; is a Microcephaly, Growth Restriction, and Increased Sister Chromatid Exchange
